chromatin-protein adaptor activity
Xenopus tropicalis, Gene Ontology annotations

An adaptor activity that brings together a protein and a region of the chromatin, such as a nucleosome, to establish or maintain the chromatin localization of the protein, or the complex to which it belongs.

Identifier: GO:0140463
Synonyms: chromatin adaptor; chromatin adaptor activity; chromatin receptor; chromatin-protein adaptor; protein-chromatin adaptor activity
Parent terms: is a protein-macromolecule adaptor activity
Child terms with annotated genes: histone reader activity (36)
Aspect: molecular function
Evidence codes: IBA biological aspect of ancestor; ISS sequence or structural similarity

Genes annotated directly (3):
- rad17 (RAD17 checkpoint clamp loader component): enables, IBA
- topbp1 (DNA topoisomerase II binding protein 1): enables, IBA
- uvssa (UV stimulated scaffold protein A): enables, ISS

Further genes annotated to more specific terms (36):
- phf14 (PHD finger protein 14)
- pwp1 (PWP1 homolog, endonuclein)
- mllt6 (MLLT6, PHD finger containing)
- jade3 (jade family PHD finger 3)
- mdc1 (mediator of DNA damage checkpoint 1)
- LOC101730243
- brd9 (bromodomain containing 9)
- tp53bp1 (tumor protein p53 binding protein 1)
- cdyl (chromodomain Y like)
- brd2 (bromodomain containing 2)
- jade1 (jade family PHD finger 1)
- lrwd1 (leucine-rich repeats and WD repeat domain containing 1)
- suv39h2 (suppressor of variegation 3-9 homolog 2)
- brpf1 (bromodomain and PHD finger containing 1)
- brdt (bromodomain, testis-specific)
- syngr2 (synaptogyrin 2)
- brd1 (bromodomain containing 1)
- LOC100490513
- brd7 (bromodomain containing 7)
- zmynd8 (zinc finger, MYND-type containing 8)
- morc3 (MORC family CW-type zinc finger 3)
- mphosph8 (M-phase phosphoprotein 8)
- mllt10 (MLLT10, histone lysine methyltransferase DOT1L cofactor)
- brpf3 (bromodomain and PHD finger containing 3)
- msl3 (MSL complex subunit 3)
- zmynd11 (zinc finger MYND-type containing 11)
- wdr5 (WD repeat domain 5)
- brd4 (bromodomain containing 4)
- mbtd1 (mbt domain containing 1)
- phf19 (PHD finger protein 19)
- fmr1 (fragile X messenger ribonucleoprotein 1)
- LOC105945150 (MORC family CW-type zinc finger protein 3)
- dnajc2 (DnaJ heat shock protein family (Hsp40) member C2)
- ankfy1 (ankyrin repeat and FYVE domain containing 1)
- brd3 (bromodomain containing 3)
- jade2 (jade family PHD finger 2)
